Organism: Mus musculus
Source: Enrichr library MGI Mammalian Phenotype Level 4 2024
Set type: genes associated with a phenotype
Resource: http://www.informatics.jax.org/

Genes (35):
Adamdec1 Atg16l1 Brd2 C3ar1 Colgalt2 Ctse Cybb Dusp11 Ifngr1 Il10 Il1r1 Il27ra Ldlr Lif Mefv Mep1a MIR146A Ncoa3 Nfe2l2 Nlrp3 Pcsk1 Prf1 Ptpn6 Rab27a Rubcn
Sectm1b Socs2 Stx11 Tbk1 Thbd THUMPD3-AS1 Timd4 Tnfaip8l2 Trim31 Vsig4

Gene list: Increased Circulating Interleukin-1 Beta Level MP:0008641
